Disease: schneckenbecken dysplasia
Species: Xenopus tropicalis
Database: Alliance of Genome Resources disease annotations
Description: An osteochondrodysplasia that is characterized by hypoplastic iliac bones, hypoplastic vertebral bodies, short ribs and broad long bones, prenatally lethal, has material basis in homozygous or compound heterozygous mutation in the SLC35D1 gene on chromosome 1p31.
Identifier: DOID:0050775
Synonyms: chondrodysplasia, lethal neonatal, with snail-like pelvis; SHNKND; SLC35D1-related disorder
Parent terms: is a osteochondrodysplasia
Evidence codes: IEA electronic annotation

Associated genes (1):
- slc35d1 (solute carrier family 35 member D1): implicated via orthology, IEA based on SLC35D1 (Hsa), Slc35d1 (Mmu)
